regulation of lysosome organization
Sus scrofa, Gene Ontology annotations

Any process that modulates the frequency, rate or extent of lysosome organization.

Identifier: GO:1905671
Synonyms: regulation of lysosome organisation
Parent terms: is a regulation of vacuole organization
Regulates: regulates lysosome organization
Child terms with annotated genes: negative regulation of lysosome organization (3); positive regulation of lysosome organization (2)
Aspect: biological process
Evidence codes: IEA electronic annotation

Genes annotated directly (2):
- MTOR (mechanistic target of rapamycin kinase): involved in, IEA
- TFEB (transcription factor EB): involved in, IEA

Further genes annotated to more specific terms (4):
FLCN, FNIP1, PPP3CB, STING1
